Organism: Homo sapiens
Source: miEAA, miRPathDB GO Molecular function mature

microRNAs (1):
- hsa-miR-5581-3p

microRNA set: palmitoyltransferase activity
